PFOCR Pathways 2023
Organism: Homo sapiens
Source: Enrichr
Each entry lists genes read from a pathway figure of a published paper.

RAD51, XRCC1, ATM, BRCA2, PALB2, ATR (PMC6678596 F1)
EGF, GSK3B, ALDH1A1, PTEN, EGFR (PMC6678606 F1)
FES, PINK1, OPA1, MFN2, MFN1 (PMC7539839 F1)
RET, SRC, GDF15, ARTN, GDNF, PSPN, NRTN, FYN (PMC7554781 F2)
AR, CAT, NPR1, PRL, SAG, CS (PMC6928836 F1)
GSK3B, GSK3A, RHEB, PTEN, TSC2, TSC1, FOXO1 (PMC4407294 F1)
PCNA, MLH1, EXO1, MSH3, LIG1, MSH2, PMS1 (PMC6680887 F5)
DIABLO, XIAP, FAS, TNF, GATA4, MTOR, NAIP, NAIP2 (PMC6682198 F8)
SMS-PS, SMOX, ODC1, SMS, SRM, SAT1 (PMC6682621 F2)
RHEB, PTEN, TSC2, ULK1, TSC1 (PMC6682711 F2)
PNCK, STAT3, ANGPTL4, MTOR, AGGF1, VEGFA (PMC6682713 F1)
CDK6, CDK4, ERBB2, CDK2, TSC2, MTOR, EGFR (PMC6683209 F1)
NOTCH1, CXCL12, CXCR4, MTOR, RBPJ (PMC6683584 F8)
TF, MREG, CD9, TRF, MSC, TFPI, CS, C3 (PMC6685059 F2)
MYD88, TRAF6, IRAK1, TRAF3, IRAK4, IRF7 (PMC6409748 F2)
EGR1, SAP18B, CXCR2, STAT3, SAP18, HRAS, CXCL1 (PMC6687752 F7)
TLR2, LUM, MYC, MET, CBL, EGFR, VEGFA, DCN (PMC6687759 F3)
CAP1, CD40, TRADD, REL, TAB3, TAB2, RELB (PMC6690202 F1)
LATS2, LATS1, TAFAZZIN, MST1, CD44, CS (PMC6691376 F8)
SMAD3, SMAD2, SMAD5, SMAD4, SMAD1 (PMC7599984 F3)
CDKN2A, CDK4, E2F1, CDK2, EZH2 (PMC6693677 F1)
EGR1, SP1, IRS1, NF1, HIF1A (PMC6694743 F6)
SSB, MDC1, ATMIN, ATM, NRF1, BRCA1, ATR (PMC6694749 F5)
EGF, ERBB4, ERBB2, MTOR, EGFR (PMC6695603 F1)
IRF1, MAVS, IRF3, IFNLR1, IFNAR2 (PMC6695817 F1)
LATS2, YAP1, LATS1, TF, TRF, MST1, MDM2 (PMC6695833 F1)
CD96, PVR, PLCG2, FYN, TIGIT, ICAM1, FOXO1, NECTIN2 (PMC6695959 F1)
ATM, PTEN, ULK1, ATG14, ATG5, ATG13 (PMC6696055 F2)
GSK3B, APC, CCND1, TAFAZZIN, TNKS, AXIN2, BIRC5 (PMC6696068 F1)
BMP2, APC2, FZD9, KLF4, WNT4, MAPK13 (PMC6696086 F5)
LYN, BCR, SYK, BLNK, SCARB1 (PMC6696194 F8)
TGFB1, CDH2, CDH1, PVR, CCN2 (PMC8008218 F6)
TGM2, LEF1, FZD7, LRP6, LRP5, ETS1 (PMC6768886 F7)
CYLD, RIPK3, TRADD, FADD, TRAF2, MLKL, RIPK1 (PMC6700212 F1)
SMAD3, SMAD2, SMAD5, STAT3, SMAD1, CDH1, HGF, BMP7 (PMC4752998 F1)
STAT1, STAT3, TNF, ROS1, TLR4 (PMC6700399 F1)
BMP4, SHH, SMO, PTCH1, SOX9, GLI2, GLI1 (PMC6700477 F1)
MYD88, TLR9, TSC2, TSC1, IRF7, MTOR, PDC (PMC6700737 F1)
TGFB1, SMAD3, SMAD2, SMAD4, CDK4, AKT2, SMAD7, MTOR (PMC6701373 F2)
CSF1R, SRC, CSF1, CDC42, MDM2 (PMC6704558 F2)
